# hsa-miR-203a-5p

Organism: Homo sapiens
Source: DIANA-TarBase v9

Targets supported by HITS-CLIP (15):
- AP1B1 (adaptor related protein complex 1 subunit beta 1)
- CCNA2 (cyclin A2)
- CNPY2 (canopy FGF signaling regulator 2)
- COX7B (cytochrome c oxidase subunit 7B)
- DDB1 (damage specific DNA binding protein 1)
- EP300 (EP300 lysine acetyltransferase)
- GMPS (guanosine monophosphate synthase)
- KDM2B (lysine demethylase 2B)
- KIF11 (kinesin family member 11)
- MPRIP (myosin phosphatase Rho interacting protein)
- PPP3CA (protein phosphatase 3 catalytic subunit alpha)
- RAD23B (RAD23 nucleotide excision repair protein B)
- RBX1 (ring-box 1)
- RUBCN (rubicon autophagy regulator)
- WDR7 (WD repeat domain 7)
